Gene list: PMC8432624-Table_1.DOCX-0-MINT_SPEN
Species: Homo sapiens
Database: Harmonizome dataset Rummagene Transcription Factor Associations 2026
Study: PMC8432624
Set type: transcription factor
Association: gene-transcription factor associations from automated text-mining of biomedical literature
Measurement: association by text-mining

Genes (47):
- AGO1 (argonaute RISC component 1)
- AGO2 (argonaute RISC catalytic component 2)
- ARGLU1 (arginine and glutamate rich 1)
- CALU (calumenin)
- CBX5 (chromobox 5)
- CCAR2 (cell cycle and apoptosis regulator 2)
- CDYL2 (chromodomain Y like 2)
- CLK1 (CDC like kinase 1)
- CLK3 (CDC like kinase 3)
- CLNS1A (chloride nucleotide-sensitive channel 1A)
- COPRS (coordinator of PRMT5 and differentiation stimulator)
- CTDP1 (CTD phosphatase 1)
- E2F1 (E2F transcription factor 1)
- EZH2 (enhancer of zeste 2 polycomb repressive complex 2 subunit)
- FAM76B (family with sequence similarity 76 member B)
- GRHL3 (grainyhead like transcription factor 3)
- GTPBP2 (GTP binding protein 2)
- H3-5 (H3.5 histone)
- HOXC4 (homeobox C4)
- ING5 (inhibitor of growth family member 5)
- JUN (Jun proto-oncogene, AP-1 transcription factor subunit)
- LDHAL6B (lactate dehydrogenase A like 6B)
- LENG8 (leukocyte receptor cluster member 8)
- LUC7L (LUC7 like)
- MAGEB2 (MAGE family member B2)
- MCRS1 (microspherule protein 1)
- NELFCD (negative elongation factor complex member C/D)
- NUDCD2 (NudC domain containing 2)
- PIAS4 (protein inhibitor of activated STAT 4)
- PRMT5 (protein arginine methyltransferase 5)
- PRPF38A (pre-mRNA processing factor 38A)
- RBM23 (RNA binding motif protein 23)
- RSRP1 (arginine and serine rich protein 1)
- SCN5A (sodium voltage-gated channel alpha subunit 5)
- SF3A3 (splicing factor 3a subunit 3)
- SLU7 (spliceosome associated SLU7)
- SNAI1 (snail family transcriptional repressor 1)
- SNRNP70 (small nuclear ribonucleoprotein U1 subunit 70)
- SPAG8 (sperm associated antigen 8)
- TRIB3 (tribbles pseudokinase 3)
- WDR77 (WD repeat domain 77)
- YWHAB (tyrosine 3-monooxygenase/tryptophan 5-monooxygenase activation protein beta)
- YWHAQ (tyrosine 3-monooxygenase/tryptophan 5-monooxygenase activation protein theta)
- YWHAZ (tyrosine 3-monooxygenase/tryptophan 5-monooxygenase activation protein zeta)
- ZNF2 (zinc finger protein 2)
- ZNF436 (zinc finger protein 436)
- ZUP1 (zinc finger containing ubiquitin peptidase 1)
